Organism: Mus musculus
Source: miEAA, GO Annotations indirect mature

microRNAs (45):
mmu-miR-1193-5p, mmu-miR-1195, mmu-miR-122-5p, mmu-miR-1264-3p, mmu-miR-129-1-3p, mmu-miR-129-2-3p, mmu-miR-132-3p, mmu-miR-145a-5p, mmu-miR-15a-5p, mmu-miR-181a-5p, mmu-miR-1839-5p, mmu-miR-1967, mmu-miR-212-3p, mmu-miR-297b-3p, mmu-miR-298-5p, mmu-miR-29a-3p, mmu-miR-29b-3p, mmu-miR-29c-3p, mmu-miR-3089-5p, mmu-miR-329-3p, mmu-miR-346-5p, mmu-miR-3473c, mmu-miR-362-3p, mmu-miR-379-5p, mmu-miR-466a-3p,
mmu-miR-466d-3p, mmu-miR-466d-5p, mmu-miR-466e-3p, mmu-miR-466f-3p, mmu-miR-466i-3p, mmu-miR-466i-5p, mmu-miR-466k, mmu-miR-466l-5p, mmu-miR-466m-3p, mmu-miR-466n-3p, mmu-miR-466o-3p, mmu-miR-467f, mmu-miR-467g, mmu-miR-582-5p, mmu-miR-669f-3p, mmu-miR-669m-3p, mmu-miR-709, mmu-miR-741-3p, mmu-miR-804, mmu-miR-9-5p

microRNA set: porphyrin-containing compound biosynthetic process (GO:0006779)
